brain small vessel disease 6 with leukoencephalopathy
Rattus norvegicus, Alliance of Genome Resources disease annotations

A brain small vessel disease characterized by central nervous system manifestations, including migraine, stroke, transient movement disorders, gait disturbance, and progressive cognitive decline that has material basis in heterozygous mutation in the CTSA gene on chromosome 20q13.

Identifier: DOID:0061236
Synonyms: brain small vessel disease 6; BSVD6; CARASAL
Parent terms: is a autosomal dominant disease; is a brain small vessel disease
Evidence codes: IEA electronic annotation

Associated genes (1):
- Ctsa (cathepsin A): implicated via orthology, IEA based on CTSA (Hsa)
